Organism: Homo sapiens
Source: miEAA, GO Annotations indirect mature

microRNAs (1123):
hsa-let-7a-3p, hsa-let-7a-5p, hsa-let-7b-3p, hsa-let-7b-5p, hsa-let-7c-5p, hsa-let-7d-5p, hsa-let-7e-5p, hsa-let-7f-1-3p, hsa-let-7f-5p, hsa-let-7g-5p, hsa-let-7i-5p, hsa-miR-1-3p, hsa-miR-1-5p, hsa-miR-100-5p, hsa-miR-101-3p, hsa-miR-103a-3p, hsa-miR-106a-3p, hsa-miR-106a-5p, hsa-miR-106b-5p, hsa-miR-107, hsa-miR-10a-3p, hsa-miR-10a-5p, hsa-miR-1178-3p, hsa-miR-1178-5p, hsa-miR-1180-3p,
hsa-miR-1183, hsa-miR-1197, hsa-miR-1199-5p, hsa-miR-1200, hsa-miR-1204, hsa-miR-1206, hsa-miR-1207-3p, hsa-miR-1207-5p, hsa-miR-122-3p, hsa-miR-122-5p, hsa-miR-1225-3p, hsa-miR-1226-3p, hsa-miR-1228-3p, hsa-miR-1228-5p, hsa-miR-122b-3p, hsa-miR-1233-3p, hsa-miR-1234-3p, hsa-miR-1236-5p, hsa-miR-1238-3p, hsa-miR-124-3p, hsa-miR-124-5p, hsa-miR-1244, hsa-miR-1247-3p, hsa-miR-1249-5p, hsa-miR-1250-3p,
hsa-miR-1251-3p, hsa-miR-1252-5p, hsa-miR-1255a, hsa-miR-1255b-5p, hsa-miR-1257, hsa-miR-125a-3p, hsa-miR-125a-5p, hsa-miR-125b-2-3p, hsa-miR-125b-5p, hsa-miR-126-3p, hsa-miR-126-5p, hsa-miR-1261, hsa-miR-1264, hsa-miR-1265, hsa-miR-1267, hsa-miR-1268a, hsa-miR-1268b, hsa-miR-127-5p, hsa-miR-1272, hsa-miR-1273h-5p, hsa-miR-1275, hsa-miR-1277-5p, hsa-miR-128-3p, hsa-miR-1281, hsa-miR-1283,
hsa-miR-1284, hsa-miR-1285-3p, hsa-miR-1287-5p, hsa-miR-1288-5p, hsa-miR-129-5p, hsa-miR-1292-3p, hsa-miR-1292-5p, hsa-miR-1294, hsa-miR-1295b-5p, hsa-miR-1298-3p, hsa-miR-1299, hsa-miR-1301-5p, hsa-miR-1302, hsa-miR-1304-3p, hsa-miR-1306-5p, hsa-miR-1307-3p, hsa-miR-130a-3p, hsa-miR-130a-5p, hsa-miR-130b-3p, hsa-miR-130b-5p, hsa-miR-132-3p, hsa-miR-1321, hsa-miR-1322, hsa-miR-1324, hsa-miR-133a-3p,
hsa-miR-133a-5p, hsa-miR-133b, hsa-miR-134-3p, hsa-miR-134-5p, hsa-miR-1343-3p, hsa-miR-1343-5p, hsa-miR-135a-5p, hsa-miR-136-5p, hsa-miR-137-3p, hsa-miR-138-2-3p, hsa-miR-138-5p, hsa-miR-139-5p, hsa-miR-140-5p, hsa-miR-142-3p, hsa-miR-142-5p, hsa-miR-143-3p, hsa-miR-143-5p, hsa-miR-144-3p, hsa-miR-145-3p, hsa-miR-145-5p, hsa-miR-1468-3p, hsa-miR-146a-5p, hsa-miR-146b-5p, hsa-miR-1470, hsa-miR-147a,
hsa-miR-148a-5p, hsa-miR-149-3p, hsa-miR-149-5p, hsa-miR-150-5p, hsa-miR-153-5p, hsa-miR-155-3p, hsa-miR-155-5p, hsa-miR-15a-5p, hsa-miR-15b-5p, hsa-miR-16-1-3p, hsa-miR-16-2-3p, hsa-miR-16-5p, hsa-miR-17-5p, hsa-miR-181a-5p, hsa-miR-181b-5p, hsa-miR-1827, hsa-miR-183-5p, hsa-miR-184, hsa-miR-185-3p, hsa-miR-185-5p, hsa-miR-186-3p, hsa-miR-186-5p, hsa-miR-18a-3p, hsa-miR-18a-5p, hsa-miR-18b-5p,
hsa-miR-1908-5p, hsa-miR-190a-3p, hsa-miR-1910-3p, hsa-miR-1910-5p, hsa-miR-1911-3p, hsa-miR-1912-3p, hsa-miR-1915-3p, hsa-miR-192-5p, hsa-miR-193b-3p, hsa-miR-193b-5p, hsa-miR-194-3p, hsa-miR-194-5p, hsa-miR-195-3p, hsa-miR-195-5p, hsa-miR-196a-3p, hsa-miR-196a-5p, hsa-miR-196b-5p, hsa-miR-197-3p, hsa-miR-1976, hsa-miR-199a-3p, hsa-miR-199a-5p, hsa-miR-199b-3p, hsa-miR-19a-3p, hsa-miR-19b-3p, hsa-miR-200a-3p,
hsa-miR-200b-3p, hsa-miR-200c-3p, hsa-miR-202-3p, hsa-miR-203a-3p, hsa-miR-203b-3p, hsa-miR-204-3p, hsa-miR-204-5p, hsa-miR-205-3p, hsa-miR-205-5p, hsa-miR-2052, hsa-miR-206, hsa-miR-208a-5p, hsa-miR-208b-5p, hsa-miR-20a-5p, hsa-miR-20b-5p, hsa-miR-21-3p, hsa-miR-21-5p, hsa-miR-211-5p, hsa-miR-2110, hsa-miR-2115-3p, hsa-miR-214-5p, hsa-miR-215-5p, hsa-miR-216a-3p, hsa-miR-218-5p, hsa-miR-219a-2-3p,
hsa-miR-219a-5p, hsa-miR-219b-3p, hsa-miR-22-3p, hsa-miR-221-3p, hsa-miR-221-5p, hsa-miR-222-3p, hsa-miR-223-5p, hsa-miR-224-3p, hsa-miR-2392, hsa-miR-23a-3p, hsa-miR-23a-5p, hsa-miR-23b-3p, hsa-miR-23b-5p, hsa-miR-23c, hsa-miR-24-3p, hsa-miR-2467-3p, hsa-miR-25-3p, hsa-miR-2682-3p, hsa-miR-2682-5p, hsa-miR-26a-5p, hsa-miR-26b-3p, hsa-miR-26b-5p, hsa-miR-27a-3p, hsa-miR-27a-5p, hsa-miR-27b-3p,
hsa-miR-27b-5p, hsa-miR-2861, hsa-miR-296-5p, hsa-miR-297, hsa-miR-29a-3p, hsa-miR-29b-3p, hsa-miR-29c-3p, hsa-miR-300, hsa-miR-301a-3p, hsa-miR-301b-3p, hsa-miR-302a-3p, hsa-miR-302a-5p, hsa-miR-302b-3p, hsa-miR-302b-5p, hsa-miR-302c-3p, hsa-miR-302d-3p, hsa-miR-302d-5p, hsa-miR-302e, hsa-miR-302f, hsa-miR-3065-3p, hsa-miR-3074-5p, hsa-miR-30a-5p, hsa-miR-30b-3p, hsa-miR-30b-5p, hsa-miR-30c-1-3p,
hsa-miR-30c-2-3p, hsa-miR-30c-5p, hsa-miR-30e-3p, hsa-miR-31-3p, hsa-miR-31-5p, hsa-miR-3115, hsa-miR-3116, hsa-miR-3118, hsa-miR-3120-3p, hsa-miR-3121-5p, hsa-miR-3122, hsa-miR-3123, hsa-miR-3124-3p, hsa-miR-3125, hsa-miR-3126-3p, hsa-miR-3127-3p, hsa-miR-3130-3p, hsa-miR-3135b, hsa-miR-3136-5p, hsa-miR-3140-3p, hsa-miR-3141, hsa-miR-3145-3p, hsa-miR-3148, hsa-miR-3149, hsa-miR-3150a-3p,
hsa-miR-3150b-3p, hsa-miR-3152-5p, hsa-miR-3153, hsa-miR-3155a, hsa-miR-3155b, hsa-miR-3157-3p, hsa-miR-3157-5p, hsa-miR-3158-5p, hsa-miR-3160-3p, hsa-miR-3160-5p, hsa-miR-3164, hsa-miR-3170, hsa-miR-3171, hsa-miR-3174, hsa-miR-3175, hsa-miR-3178, hsa-miR-3179, hsa-miR-3184-5p, hsa-miR-3185, hsa-miR-3187-3p, hsa-miR-3187-5p, hsa-miR-3190-3p, hsa-miR-3190-5p, hsa-miR-3192-5p, hsa-miR-3194-3p,
hsa-miR-3199, hsa-miR-32-5p, hsa-miR-3201, hsa-miR-3202, hsa-miR-320a-3p, hsa-miR-320e, hsa-miR-323a-5p, hsa-miR-324-3p, hsa-miR-324-5p, hsa-miR-326, hsa-miR-328-3p, hsa-miR-329-3p, hsa-miR-329-5p, hsa-miR-330-3p, hsa-miR-330-5p, hsa-miR-331-3p, hsa-miR-331-5p, hsa-miR-335-3p, hsa-miR-335-5p, hsa-miR-338-5p, hsa-miR-339-5p, hsa-miR-33a-3p, hsa-miR-33a-5p, hsa-miR-33b-3p, hsa-miR-33b-5p,
hsa-miR-340-3p, hsa-miR-340-5p, hsa-miR-342-3p, hsa-miR-345-5p, hsa-miR-34a-5p, hsa-miR-34b-5p, hsa-miR-34c-5p, hsa-miR-3529-5p, hsa-miR-3605-5p, hsa-miR-3609, hsa-miR-361-5p, hsa-miR-3611, hsa-miR-3612, hsa-miR-3613-3p, hsa-miR-3614-5p, hsa-miR-3616-3p, hsa-miR-3617-5p, hsa-miR-362-3p, hsa-miR-3622a-3p, hsa-miR-3622b-3p, hsa-miR-3622b-5p, hsa-miR-3646, hsa-miR-3650, hsa-miR-3651, hsa-miR-3652,
hsa-miR-365a-3p, hsa-miR-365a-5p, hsa-miR-365b-3p, hsa-miR-365b-5p, hsa-miR-3660, hsa-miR-3663-3p, hsa-miR-3663-5p, hsa-miR-3666, hsa-miR-3668, hsa-miR-367-5p, hsa-miR-3672, hsa-miR-3674, hsa-miR-3675-3p, hsa-miR-3677-5p, hsa-miR-3678-3p, hsa-miR-3680-3p, hsa-miR-3681-3p, hsa-miR-3682-5p, hsa-miR-3689a-3p, hsa-miR-3689b-3p, hsa-miR-3689c, hsa-miR-3689d, hsa-miR-369-3p, hsa-miR-3690, hsa-miR-3692-3p,
hsa-miR-3692-5p, hsa-miR-3714, hsa-miR-371a-5p, hsa-miR-371b-5p, hsa-miR-372-3p, hsa-miR-372-5p, hsa-miR-373-3p, hsa-miR-373-5p, hsa-miR-374a-5p, hsa-miR-374b-5p, hsa-miR-374c-5p, hsa-miR-375-3p, hsa-miR-376c-3p, hsa-miR-377-3p, hsa-miR-377-5p, hsa-miR-378a-3p, hsa-miR-378a-5p, hsa-miR-378g, hsa-miR-378j, hsa-miR-379-3p, hsa-miR-379-5p, hsa-miR-381-3p, hsa-miR-382-5p, hsa-miR-383-3p, hsa-miR-3908,
hsa-miR-3910, hsa-miR-3913-5p, hsa-miR-3914, hsa-miR-3915, hsa-miR-3916, hsa-miR-3924, hsa-miR-3925-5p, hsa-miR-3926, hsa-miR-3928-3p, hsa-miR-3928-5p, hsa-miR-3929, hsa-miR-3934-3p, hsa-miR-3934-5p, hsa-miR-3941, hsa-miR-3942-5p, hsa-miR-3943, hsa-miR-3960, hsa-miR-3973, hsa-miR-3978, hsa-miR-409-3p, hsa-miR-410-3p, hsa-miR-411-3p, hsa-miR-411-5p, hsa-miR-421, hsa-miR-423-5p,
hsa-miR-424-3p, hsa-miR-424-5p, hsa-miR-4254, hsa-miR-4255, hsa-miR-4257, hsa-miR-4258, hsa-miR-4264, hsa-miR-4266, hsa-miR-4270, hsa-miR-4271, hsa-miR-4277, hsa-miR-4279, hsa-miR-4280, hsa-miR-4282, hsa-miR-4284, hsa-miR-4285, hsa-miR-4286, hsa-miR-4289, hsa-miR-429, hsa-miR-4290, hsa-miR-4292, hsa-miR-4294, hsa-miR-4295, hsa-miR-4298, hsa-miR-4300,
hsa-miR-4302, hsa-miR-4306, hsa-miR-4307, hsa-miR-4308, hsa-miR-4310, hsa-miR-4314, hsa-miR-432-5p, hsa-miR-4320, hsa-miR-4324, hsa-miR-4325, hsa-miR-433-5p, hsa-miR-4421, hsa-miR-4422, hsa-miR-4423-3p, hsa-miR-4423-5p, hsa-miR-4430, hsa-miR-4433a-3p, hsa-miR-4433b-5p, hsa-miR-4434, hsa-miR-4435, hsa-miR-4436a, hsa-miR-4436b-3p, hsa-miR-4436b-5p, hsa-miR-4438, hsa-miR-4439,
hsa-miR-4441, hsa-miR-4442, hsa-miR-4443, hsa-miR-4445-3p, hsa-miR-4446-3p, hsa-miR-4446-5p, hsa-miR-4451, hsa-miR-4457, hsa-miR-4458, hsa-miR-4463, hsa-miR-4466, hsa-miR-4467, hsa-miR-4468, hsa-miR-4471, hsa-miR-4476, hsa-miR-4478, hsa-miR-448, hsa-miR-4481, hsa-miR-4487, hsa-miR-4491, hsa-miR-4492, hsa-miR-4496, hsa-miR-4498, hsa-miR-449a, hsa-miR-449b-5p,
hsa-miR-449c-5p, hsa-miR-4500, hsa-miR-4501, hsa-miR-4502, hsa-miR-4508, hsa-miR-450a-1-3p, hsa-miR-450b-5p, hsa-miR-4510, hsa-miR-4513, hsa-miR-4514, hsa-miR-4516, hsa-miR-4517, hsa-miR-451b, hsa-miR-4520-2-3p, hsa-miR-4520-3p, hsa-miR-4523, hsa-miR-4524a-3p, hsa-miR-4524a-5p, hsa-miR-4524b-3p, hsa-miR-4524b-5p, hsa-miR-4525, hsa-miR-4526, hsa-miR-4528, hsa-miR-4531, hsa-miR-4533,
hsa-miR-4534, hsa-miR-4536-5p, hsa-miR-4537, hsa-miR-454-3p, hsa-miR-454-5p, hsa-miR-4540, hsa-miR-455-3p, hsa-miR-455-5p, hsa-miR-4632-5p, hsa-miR-4635, hsa-miR-4638-3p, hsa-miR-4638-5p, hsa-miR-4640-3p, hsa-miR-4640-5p, hsa-miR-4644, hsa-miR-4645-5p, hsa-miR-4646-3p, hsa-miR-4646-5p, hsa-miR-4649-3p, hsa-miR-4650-3p, hsa-miR-4653-3p, hsa-miR-4654, hsa-miR-4656, hsa-miR-4657, hsa-miR-4662a-5p,
hsa-miR-4663, hsa-miR-4665-5p, hsa-miR-4666a-3p, hsa-miR-4666a-5p, hsa-miR-4667-3p, hsa-miR-4667-5p, hsa-miR-4668-3p, hsa-miR-4668-5p, hsa-miR-4671-3p, hsa-miR-4673, hsa-miR-4675, hsa-miR-4676-5p, hsa-miR-4677-3p, hsa-miR-4680-5p, hsa-miR-4682, hsa-miR-4684-5p, hsa-miR-4688, hsa-miR-4689, hsa-miR-4690-3p, hsa-miR-4691-3p, hsa-miR-4691-5p, hsa-miR-4692, hsa-miR-4693-3p, hsa-miR-4695-5p, hsa-miR-4696,
hsa-miR-4697-3p, hsa-miR-4698, hsa-miR-4700-5p, hsa-miR-4701-5p, hsa-miR-4703-5p, hsa-miR-4705, hsa-miR-4706, hsa-miR-4707-3p, hsa-miR-4708-3p, hsa-miR-4708-5p, hsa-miR-4709-3p, hsa-miR-4710, hsa-miR-4716-3p, hsa-miR-4716-5p, hsa-miR-4720-3p, hsa-miR-4722-3p, hsa-miR-4722-5p, hsa-miR-4723-5p, hsa-miR-4724-5p, hsa-miR-4725-3p, hsa-miR-4726-3p, hsa-miR-4726-5p, hsa-miR-4728-5p, hsa-miR-4731-3p, hsa-miR-4731-5p,
hsa-miR-4733-3p, hsa-miR-4733-5p, hsa-miR-4735-3p, hsa-miR-4736, hsa-miR-4738-3p, hsa-miR-4739, hsa-miR-4740-3p, hsa-miR-4741, hsa-miR-4743-5p, hsa-miR-4745-5p, hsa-miR-4746-3p, hsa-miR-4747-5p, hsa-miR-4749-3p, hsa-miR-4749-5p, hsa-miR-4752, hsa-miR-4753-3p, hsa-miR-4754, hsa-miR-4755-3p, hsa-miR-4755-5p, hsa-miR-4756-3p, hsa-miR-4756-5p, hsa-miR-4760-3p, hsa-miR-4760-5p, hsa-miR-4761-3p, hsa-miR-4761-5p,
hsa-miR-4763-3p, hsa-miR-4764-3p, hsa-miR-4764-5p, hsa-miR-4765, hsa-miR-4766-5p, hsa-miR-4767, hsa-miR-4768-3p, hsa-miR-4768-5p, hsa-miR-4769-5p, hsa-miR-4770, hsa-miR-4772-3p, hsa-miR-4774-3p, hsa-miR-4775, hsa-miR-4778-3p, hsa-miR-4779, hsa-miR-4780, hsa-miR-4781-3p, hsa-miR-4782-3p, hsa-miR-4784, hsa-miR-4786-3p, hsa-miR-4786-5p, hsa-miR-4789-3p, hsa-miR-4789-5p, hsa-miR-4791, hsa-miR-4793-3p,
hsa-miR-4795-3p, hsa-miR-4796-3p, hsa-miR-4797-3p, hsa-miR-4797-5p, hsa-miR-4799-5p, hsa-miR-4801, hsa-miR-4802-3p, hsa-miR-4802-5p, hsa-miR-4804-3p, hsa-miR-4804-5p, hsa-miR-483-3p, hsa-miR-483-5p, hsa-miR-484, hsa-miR-486-3p, hsa-miR-488-5p, hsa-miR-491-5p, hsa-miR-495-3p, hsa-miR-496, hsa-miR-497-5p, hsa-miR-498-5p, hsa-miR-5000-3p, hsa-miR-5000-5p, hsa-miR-5001-5p, hsa-miR-5002-5p, hsa-miR-5004-3p,
hsa-miR-5006-3p, hsa-miR-5008-5p, hsa-miR-5010-3p, hsa-miR-5010-5p, hsa-miR-5011-5p, hsa-miR-503-5p, hsa-miR-504-5p, hsa-miR-505-3p, hsa-miR-506-5p, hsa-miR-507, hsa-miR-508-5p, hsa-miR-5089-5p, hsa-miR-5090, hsa-miR-510-3p, hsa-miR-511-3p, hsa-miR-512-3p, hsa-miR-513a-5p, hsa-miR-513b-3p, hsa-miR-513b-5p, hsa-miR-513c-5p, hsa-miR-514b-5p, hsa-miR-515-5p, hsa-miR-5186, hsa-miR-5189-5p, hsa-miR-518a-5p,
hsa-miR-5192, hsa-miR-5193, hsa-miR-5196-5p, hsa-miR-519a-3p, hsa-miR-519b-3p, hsa-miR-519c-3p, hsa-miR-519d-3p, hsa-miR-519d-5p, hsa-miR-519e-5p, hsa-miR-520a-3p, hsa-miR-520a-5p, hsa-miR-520b-3p, hsa-miR-520c-3p, hsa-miR-520d-3p, hsa-miR-520e-3p, hsa-miR-520g-3p, hsa-miR-520h, hsa-miR-522-3p, hsa-miR-525-5p, hsa-miR-526b-3p, hsa-miR-526b-5p, hsa-miR-527, hsa-miR-539-5p, hsa-miR-541-3p, hsa-miR-542-3p,
hsa-miR-542-5p, hsa-miR-544b, hsa-miR-545-3p, hsa-miR-548a-3p, hsa-miR-548ac, hsa-miR-548ae-3p, hsa-miR-548ah-3p, hsa-miR-548ah-5p, hsa-miR-548aj-3p, hsa-miR-548aj-5p, hsa-miR-548al, hsa-miR-548am-3p, hsa-miR-548aq-3p, hsa-miR-548ar-3p, hsa-miR-548au-3p, hsa-miR-548aw, hsa-miR-548az-3p, hsa-miR-548az-5p, hsa-miR-548bb-3p, hsa-miR-548c-3p, hsa-miR-548d-3p, hsa-miR-548e-3p, hsa-miR-548e-5p, hsa-miR-548f-3p, hsa-miR-548f-5p,
hsa-miR-548g-5p, hsa-miR-548h-3p, hsa-miR-548j-3p, hsa-miR-548l, hsa-miR-548n, hsa-miR-548s, hsa-miR-548t-5p, hsa-miR-548u, hsa-miR-548v, hsa-miR-548x-3p, hsa-miR-548x-5p, hsa-miR-548z, hsa-miR-550b-2-5p, hsa-miR-551a, hsa-miR-551b-3p, hsa-miR-552-3p, hsa-miR-556-5p, hsa-miR-557, hsa-miR-5571-5p, hsa-miR-558, hsa-miR-5580-3p, hsa-miR-5581-3p, hsa-miR-5582-3p, hsa-miR-5584-3p, hsa-miR-5584-5p,
hsa-miR-5586-3p, hsa-miR-5587-3p, hsa-miR-5588-3p, hsa-miR-5589-3p, hsa-miR-5589-5p, hsa-miR-5590-3p, hsa-miR-5591-5p, hsa-miR-562, hsa-miR-567, hsa-miR-5680, hsa-miR-5683, hsa-miR-5685, hsa-miR-5688, hsa-miR-5691, hsa-miR-5692b, hsa-miR-5692c, hsa-miR-5693, hsa-miR-5694, hsa-miR-5695, hsa-miR-5697, hsa-miR-5698, hsa-miR-5699-3p, hsa-miR-570-3p, hsa-miR-5703, hsa-miR-574-3p,
hsa-miR-574-5p, hsa-miR-575, hsa-miR-577, hsa-miR-578, hsa-miR-582-5p, hsa-miR-584-3p, hsa-miR-585-3p, hsa-miR-588, hsa-miR-589-3p, hsa-miR-590-3p, hsa-miR-593-3p, hsa-miR-597-5p, hsa-miR-603, hsa-miR-605-3p, hsa-miR-6069, hsa-miR-6071, hsa-miR-6072, hsa-miR-6073, hsa-miR-6075, hsa-miR-6077, hsa-miR-6078, hsa-miR-6079, hsa-miR-6080, hsa-miR-6083, hsa-miR-6086,
hsa-miR-6088, hsa-miR-6089, hsa-miR-610, hsa-miR-612, hsa-miR-6124, hsa-miR-6125, hsa-miR-6126, hsa-miR-6127, hsa-miR-6128, hsa-miR-6129, hsa-miR-613, hsa-miR-6130, hsa-miR-6131, hsa-miR-6132, hsa-miR-6133, hsa-miR-6134, hsa-miR-615-3p, hsa-miR-616-5p, hsa-miR-6165, hsa-miR-618, hsa-miR-619-5p, hsa-miR-623, hsa-miR-625-5p, hsa-miR-627-3p, hsa-miR-629-3p,
hsa-miR-637, hsa-miR-639, hsa-miR-641, hsa-miR-642a-3p, hsa-miR-642a-5p, hsa-miR-642b-3p, hsa-miR-644a, hsa-miR-645, hsa-miR-646, hsa-miR-647, hsa-miR-648, hsa-miR-6499-3p, hsa-miR-6499-5p, hsa-miR-650, hsa-miR-6500-3p, hsa-miR-6501-3p, hsa-miR-6502-5p, hsa-miR-6504-3p, hsa-miR-6506-5p, hsa-miR-6507-3p, hsa-miR-6507-5p, hsa-miR-6509-3p, hsa-miR-6509-5p, hsa-miR-651-3p, hsa-miR-6511a-5p,
hsa-miR-6511b-5p, hsa-miR-6512-3p, hsa-miR-6513-5p, hsa-miR-6514-3p, hsa-miR-6516-3p, hsa-miR-6516-5p, hsa-miR-654-5p, hsa-miR-655-3p, hsa-miR-656-3p, hsa-miR-657, hsa-miR-660-3p, hsa-miR-661, hsa-miR-663a, hsa-miR-663b, hsa-miR-665, hsa-miR-670-3p, hsa-miR-670-5p, hsa-miR-671-5p, hsa-miR-6717-5p, hsa-miR-6719-3p, hsa-miR-6720-3p, hsa-miR-6720-5p, hsa-miR-6721-5p, hsa-miR-6726-5p, hsa-miR-6727-3p,
hsa-miR-6727-5p, hsa-miR-6728-3p, hsa-miR-6730-3p, hsa-miR-6731-5p, hsa-miR-6732-5p, hsa-miR-6733-5p, hsa-miR-6735-5p, hsa-miR-6736-3p, hsa-miR-6739-5p, hsa-miR-6742-5p, hsa-miR-6743-5p, hsa-miR-6746-3p, hsa-miR-6747-3p, hsa-miR-6747-5p, hsa-miR-6748-3p, hsa-miR-6749-3p, hsa-miR-675-3p, hsa-miR-675-5p, hsa-miR-6751-3p, hsa-miR-6752-5p, hsa-miR-6753-5p, hsa-miR-6754-5p, hsa-miR-6755-3p, hsa-miR-6756-3p, hsa-miR-6757-3p,
hsa-miR-6758-3p, hsa-miR-6758-5p, hsa-miR-6763-5p, hsa-miR-6764-5p, hsa-miR-6765-3p, hsa-miR-6766-3p, hsa-miR-6768-5p, hsa-miR-6769a-3p, hsa-miR-6769a-5p, hsa-miR-6769b-5p, hsa-miR-6771-3p, hsa-miR-6775-5p, hsa-miR-6776-3p, hsa-miR-6778-3p, hsa-miR-6779-5p, hsa-miR-6780a-5p, hsa-miR-6780b-3p, hsa-miR-6780b-5p, hsa-miR-6781-3p, hsa-miR-6783-3p, hsa-miR-6783-5p, hsa-miR-6785-5p, hsa-miR-6786-3p, hsa-miR-6787-3p, hsa-miR-6787-5p,
hsa-miR-6788-5p, hsa-miR-6789-3p, hsa-miR-6791-3p, hsa-miR-6791-5p, hsa-miR-6792-3p, hsa-miR-6794-5p, hsa-miR-6795-3p, hsa-miR-6795-5p, hsa-miR-6797-5p, hsa-miR-6799-5p, hsa-miR-6801-5p, hsa-miR-6805-3p, hsa-miR-6806-3p, hsa-miR-6807-5p, hsa-miR-6808-5p, hsa-miR-6809-3p, hsa-miR-6809-5p, hsa-miR-6811-3p, hsa-miR-6811-5p, hsa-miR-6813-3p, hsa-miR-6814-5p, hsa-miR-6815-5p, hsa-miR-6817-3p, hsa-miR-6818-3p, hsa-miR-6818-5p,
hsa-miR-6819-3p, hsa-miR-6820-3p, hsa-miR-6820-5p, hsa-miR-6825-3p, hsa-miR-6825-5p, hsa-miR-6826-3p, hsa-miR-6826-5p, hsa-miR-6827-3p, hsa-miR-6828-5p, hsa-miR-6829-3p, hsa-miR-6830-3p, hsa-miR-6831-3p, hsa-miR-6832-3p, hsa-miR-6832-5p, hsa-miR-6833-3p, hsa-miR-6833-5p, hsa-miR-6835-3p, hsa-miR-6836-3p, hsa-miR-6836-5p, hsa-miR-6838-3p, hsa-miR-6838-5p, hsa-miR-6839-5p, hsa-miR-6840-3p, hsa-miR-6840-5p, hsa-miR-6842-5p,
hsa-miR-6843-3p, hsa-miR-6847-3p, hsa-miR-6847-5p, hsa-miR-6848-3p, hsa-miR-6849-3p, hsa-miR-6851-5p, hsa-miR-6855-3p, hsa-miR-6855-5p, hsa-miR-6856-5p, hsa-miR-6857-3p, hsa-miR-6858-3p, hsa-miR-6858-5p, hsa-miR-6859-5p, hsa-miR-6860, hsa-miR-6864-3p, hsa-miR-6864-5p, hsa-miR-6865-5p, hsa-miR-6867-5p, hsa-miR-6868-3p, hsa-miR-6869-5p, hsa-miR-6870-5p, hsa-miR-6871-3p, hsa-miR-6871-5p, hsa-miR-6872-3p, hsa-miR-6873-3p,
hsa-miR-6873-5p, hsa-miR-6876-5p, hsa-miR-6877-3p, hsa-miR-6878-5p, hsa-miR-6879-5p, hsa-miR-6880-5p, hsa-miR-6883-5p, hsa-miR-6885-3p, hsa-miR-6887-3p, hsa-miR-6887-5p, hsa-miR-6888-5p, hsa-miR-6889-3p, hsa-miR-6890-3p, hsa-miR-6890-5p, hsa-miR-6891-3p, hsa-miR-6893-5p, hsa-miR-6894-5p, hsa-miR-6895-3p, hsa-miR-6895-5p, hsa-miR-7-1-3p, hsa-miR-7-2-3p, hsa-miR-7-5p, hsa-miR-7106-5p, hsa-miR-7107-5p, hsa-miR-7110-3p,
hsa-miR-7110-5p, hsa-miR-7111-5p, hsa-miR-7113-3p, hsa-miR-7151-3p, hsa-miR-7152-5p, hsa-miR-7155-5p, hsa-miR-7156-3p, hsa-miR-7157-5p, hsa-miR-7158-3p, hsa-miR-7160-5p, hsa-miR-7161-5p, hsa-miR-7162-3p, hsa-miR-744-3p, hsa-miR-7515, hsa-miR-759, hsa-miR-760, hsa-miR-762, hsa-miR-765, hsa-miR-766-3p, hsa-miR-766-5p, hsa-miR-769-5p, hsa-miR-7843-3p, hsa-miR-7843-5p, hsa-miR-7847-3p, hsa-miR-7852-3p,
hsa-miR-7854-3p, hsa-miR-7855-5p, hsa-miR-7974, hsa-miR-7977, hsa-miR-8052, hsa-miR-8053, hsa-miR-8059, hsa-miR-8061, hsa-miR-8063, hsa-miR-8068, hsa-miR-8072, hsa-miR-8073, hsa-miR-8082, hsa-miR-8084, hsa-miR-8085, hsa-miR-8087, hsa-miR-8089, hsa-miR-8485, hsa-miR-873-3p, hsa-miR-873-5p, hsa-miR-874-3p, hsa-miR-874-5p, hsa-miR-875-3p, hsa-miR-875-5p, hsa-miR-876-3p,
hsa-miR-877-3p, hsa-miR-877-5p, hsa-miR-887-5p, hsa-miR-891a-3p, hsa-miR-891b, hsa-miR-9-5p, hsa-miR-920, hsa-miR-921, hsa-miR-922, hsa-miR-92a-2-5p, hsa-miR-92a-3p, hsa-miR-92b-3p, hsa-miR-93-3p, hsa-miR-93-5p, hsa-miR-935, hsa-miR-939-3p, hsa-miR-939-5p, hsa-miR-940, hsa-miR-942-3p, hsa-miR-942-5p, hsa-miR-9500, hsa-miR-98-3p, hsa-miR-98-5p

microRNA set: ATPase binding (GO:0051117)
